GO term: positive regulation of protein refolding
Species: Mus musculus
Database: Gene Ontology annotations
Description: Any process that activates or increases the frequency, rate or extent of protein refolding.
Identifier: GO:1904592
Synonyms: up regulation of protein refolding; up-regulation of protein refolding; upregulation of protein refolding
Parent terms: is a regulation of protein refolding; is a positive regulation of protein folding
Regulates: positively regulates protein refolding
Aspect: biological process
Evidence codes: IEA electronic annotation; ISO sequence orthology

Genes annotated directly (2):
- Hspa8 (heat shock protein family A (Hsp70) member 8): involved in, ISO; IEA
- Naa10 (N(alpha)-acetyltransferase 10, NatA catalytic subunit): involved in, IEA; ISO
